microRNA set: negative regulation of endothelial cell apoptotic process (GO:2000352)
Species: Homo sapiens
Database: miEAA, GO Annotations mature

microRNAs (5):
hsa-miR-126-3p, hsa-miR-30b-5p, hsa-miR-30e-5p, hsa-miR-495-3p, hsa-miR-590-5p
